# Pcif1

Organism: Mus musculus
Source: miEAA, NPInter mature

microRNAs (6):
- mmu-miR-17-3p
- mmu-miR-20b-3p
- mmu-miR-3072-3p
- mmu-miR-3099-3p
- mmu-miR-674-3p
- mmu-miR-705
